denticle
Drosophila melanogaster, Alliance of Genome Resources curated wild-type expression

A small tooth on the surface of the body.

Identifier: FBbt:00005200
Parent terms: is a cuticular specialization; part of embryonic/larval cuticle
Child terms with annotated genes: dorsal denticle (3)

Genes expressed here (2):
- shot (short stop): (embryonic stage 15, immunohistochemistry) PMID:20332154; (embryonic stage 17, immunohistochemistry) PMID:20332154; 1 more
- dsx-c73A (doublesex cognate 73A): (embryonic stage 16, immunohistochemistry) PMID:18351665; (embryonic stage 15, RNA in situ) PMID:18351665; 4 more

Further genes annotated to more specific terms (3):
for m sha
